Organism: Homo sapiens
Source: miEAA, miRTarBase mature

microRNAs (22):
hsa-miR-411-5p, hsa-miR-3161, hsa-miR-6832-5p, hsa-miR-195-5p, hsa-miR-599, hsa-miR-6072, hsa-miR-4524a-3p, hsa-miR-100-3p, hsa-miR-877-5p, hsa-miR-15a-5p, hsa-miR-6823-5p, hsa-miR-4756-3p, hsa-miR-3149, hsa-miR-1238-3p, hsa-miR-21-5p, hsa-miR-15b-5p, hsa-miR-6891-3p, hsa-miR-16-5p, hsa-miR-670-3p, hsa-miR-4524b-3p, hsa-miR-668-3p, hsa-miR-3919

microRNA set: LRRC57
